# TG(20:3(5Z,8Z,11Z)/18:4(6Z,9Z,12Z,15Z)/18:4(6Z,9Z,12Z,15Z))

Organism: Homo sapiens
Source: Harmonizome dataset HMDB Metabolites of Enzymes
Set type: metabolite
Association: protein-metabolite associations by manual literature curation
Measurement: association by literature curation

Genes (34):
- MOGAT3 (monoacylglycerol O-acyltransferase 3)
- PLB1 (phospholipase B1)
- PNLIPRP2 (pancreatic lipase related protein 2 (gene/pseudogene))
- CEL (carboxyl ester lipase)
- LIPA (lipase A, lysosomal acid type)
- CETP (cholesteryl ester transfer protein)
- APOA1 (apolipoprotein A1)
- PNPLA4 (patatin like domain 4, phospholipase and triacylglycerol lipase)
- DGAT2 (diacylglycerol O-acyltransferase 2)
- DGAT1 (diacylglycerol O-acyltransferase 1)
- APOA5 (apolipoprotein A5)
- APOC3 (apolipoprotein C3)
- CES1 (carboxylesterase 1)
- CPT1A (carnitine palmitoyltransferase 1A)
- PNLIPRP1 (pancreatic lipase related protein 1)
- PNPLA3 (patatin like domain 3, 1-acylglycerol-3-phosphate O-acyltransferase)
- CD36 (CD36 molecule (CD36 blood group))
- APOE (apolipoprotein E)
- APOB (apolipoprotein B)
- MGLL (monoglyceride lipase)
- LPL (lipoprotein lipase)
- PNLIP (pancreatic lipase)
- CPT2 (carnitine palmitoyltransferase 2)
- MOGAT2 (monoacylglycerol O-acyltransferase 2)
- LIPG (lipase G, endothelial type)
- LIPF (lipase F, gastric type)
- P4HB (prolyl 4-hydroxylase subunit beta)
- LIPE (lipase E, hormone sensitive type)
- CPT1B (carnitine palmitoyltransferase 1B)
- MOGAT1 (monoacylglycerol O-acyltransferase 1)
- SLC27A1 (solute carrier family 27 member 1)
- APOA4 (apolipoprotein A4)
- MTTP (microsomal triglyceride transfer protein)
- LIPC (lipase C, hepatic type)

Link: http://www.hmdb.ca/metabolites/HMDB51313
